NTRK3 (neurotrophic receptor tyrosine kinase 3)
Homo sapiens, KEA3, GTEx.coexp library

Content: genes co-expressed with the kinase across GTEx samples

Co-expressed genes (300):
HEY2, ZNF362, PCDHB9, ROCK1, ITGA8, PTGIS, FOXC1, PLS3, GPC6, RGS7BP, NALCN-AS1, YPEL2, PRDM6, TMSB15B, FAT3, LINC02523, CLIC4, CAMK2G, TWSG1, EDIL3, MAN2B2, CDH6, C1QTNF2, SORT1, C8orf34,
PLEKHG3, CAVIN3, TRABD2B, FMOD, MICU3, HAUS7, RNF180, ATP10A, LMOD1, CNTN4, RUSC2, COL14A1, LINC02544, CPED1, NPY5R, NXNL2, THRB, ENDOD1, LTBP1, PXDC1, SCARA3, PRSS35, CDS2, ITPR1, JAK2,
ITGA10, ANKH, SACS-AS1, TASP1, TERF1, KCNA5, SLC25A34-AS1, CCDC3, SDK1, LDLRAD4-AS1, PCDHB11, KANSL1L, MIR497HG, CSPG4, RGS5, MYO1D, GGTA1P, CHSY3, SPEG, ARHGEF17, LIFR-AS1, ITGA9-AS1, ST6GAL2, TRPC1, KLHL26,
SESTD1, P2RX1, PCDHB10, UBA2, HRCT1, FOXL1, OXCT1-AS1, ZNF704, PTK2, ADRA2C, ADARB1, JAG1, ACTA2-AS1, RANBP3L, FBXL3, LGR6, DYNLT3, RPS6KA6, LETR1, NPTN, CNTN4-AS2, PRELP, ZNF25, ST6GALNAC6, ZNF34,
AKT3, KCTD10, VAMP4, FZD3, MAGEC3, HES4, WTIP, SOBP, GARNL3, USP35, LINC02817, ID2-AS1, FAM66C, ITGA11, ADGRL3, HABP4, UNC5C, PCDHB6, ANTXR1, C3orf70, SUGT1P3, MSC-AS1, CSRP2, ID2, BGN,
IRAG1, AMIGO2, TTLL7, C1orf54, KCNK15, CRTC3, LINC01592, FLNA, SPECC1, TRAF3IP2-AS1, C1QTNF7, PCDH10, KCNAB1, LTBP3, MIB1, MMP16, LINC01139, PRKG1, HCCAT5, CDH13, LINC01990, ZBTB10, TCEAL3, LINC00310, PJA2,
SLC6A1-AS1, TNRC6C, SLC26A10P, MYEF2, HECTD2, PCSK7, IGFBPL1, NALCN, MRAP2, ARHGEF39, LINC01600, PPP1R14A, ASPN, SERGEF, RHOB, CARMIL1, PCDHGA2, TXNDC16, LDLRAD2, ADAMTS10, KALRN, SBDSP1, PKD2, DMWD, MPRIP,
SMAD7, METTL24, NLGN1, IGFBP7, FOXS1, CA5B, ECM2, SMIM10, SSBP3, ZC3H12B, FRZB, CRYZL1, PCDHB17P, PMEPA1, LINC02398, SUSD5, OCA2, KLF12, SCRG1, NHS, TMEM181, TBX18, CRISPLD1, RCAN2, RIMKLB,
ADRA1B, TBXA2R, ARHGEF7-AS2, FGF13-AS1, MFGE8, HTRA1, ESD, CBX7, NOTCH3, CPE, FHL5, LINC01611, RERGL, COL8A2, HIP1, ZNF385D, PRDM16, FOXD2-AS1, LTBP2, PCDHB7, CRLF1, SGIP1, TSC22D1, EFHD1, NOX4,
CNNM2, HTR1B, NTF3, NXPH3, SOST, PCDHB4, MINDY3, RASL12, FGF14, CASC18, ZFHX3, WWP2, LDOC1, SH3BGRL, SPRYD3, PLD5, MAGI2, DACT3-AS1, JAM3, MCAM, FOXC2, COL18A1, FBLIM1, ZFYVE21, MARK1,
UBE2E2, FRY, SPARCL1, MSRB3, MANEA-DT, STK38L, ADIRF, RSF1, LRRC8A, C11orf96, ACAN, ZNF532, PCDHB14, SLC45A1, SEPTIN7P2, HTR2A, FCHSD2, FAM13B, MPDZ, PCDHB12, ACTA2, ZDHHC15, ARHGEF9, GPR20, GPR63,
KCNAB1-AS2, DACT3, CALHM5, DSTN, C12orf75, HCFC1R1, ANKRD6, OGN, TAGLN, EID1, FBXL2, LINC00670, CCN5, LRCH2, TNS1, HDX, NKD1, OMD, EFEMP1, SH3RF3, ZCCHC18, PCDHB8, AEBP1, CC2D2A, TMEM47
